Organism: Mus musculus
Source: Enrichr library Allen Brain Atlas
Set type: genes expressed above or below the brain average in a brain structure
Resource: http://www.brain-map.org/

Up-regulated or higher (301):
Agr3, Agtr2, Akr1b10, Aldh1a1, Aldh1l1, Aldh5a1, Amtn, Ankrd34b, Ano10, Anxa10, Apba1, Apeh, Apoc4, Arl2, Armcx6, Asl, Atpsckmt, Awat2, Bbs4, Bbs5, Bcas1, Bcl2, Bnip2, C11ORF94, C12ORF5,
C1ORF233, C1ql2, C3ORF67, C9orf72, C9ORF9, Cacna2d2, Carmil3, Cast, Ccdc18, Ccdc63, Ccdc89, Cct8, Cd3g, Cdc6, Cdhr2, Cebpg, Cep43, Cetn1, Chaf1a, Chaf1b, Chchd1, Chrm5, Chrna1, Chrna4, Chrna5,
Chrnb3, Clcn5, Clcn6, Clgn, Clptm1l, Clrn3, Col11a1, Commd9, Cpa5, Crebl2, Crebzf, Cryba2, Crybb2, CSHL1, Ctnna1, Cubn, Cxcl2, Cyb561d2, CYP2F1, Cyp2s1, Dbx1, Ddc, Dennd1b, Dlk1, Dnpep,
Dpyd, Drd2, Eaf1, Elavl2, Elovl6, Eml2, En1, Ermp1, Esrrb, Exd1, Fah, Fam124b, Fam169a, Fam184a, Fchsd1, Fgf3, Fign, Fmnl3, Foxa1, Foxa2, Fyttd1, Gabrp, Galnt4, Gatm, Gch1,
Gimap6, Gjd3, Glra1, Glra3, Gltp, Gltpd2, Gpr183, Gpr20, Gpr37, Gpr65, Gpsm1, Grb10, Gsdme, Gtpbp8, Gucy2c, Hcrtr1, Hgd, Htr1a, Icam4, Igsf10, Il13ra1, Il1rl1, Il31ra, Insig1, Invs,
Iqcj, Irx2, Isl2, Isoc1, Itgad, Kank4, Kcnd3, Kcnk5, Kcnn1, Kcns3, Kif3a, Klf11, Klhl1, Lbh, Lefty2, Lipa, Liph, Lix1, Lmln, LOC100506944, Lrrc27, Lrrc3b, Lrrc61, Lrrc69, Lsm5,
Mageh1, Maob, Ebf3, Mboat1, Mcam, Micos10, Mif, Mkrn2, MMP23B, Mmp27, Mob3a, Mobp, Mos, Mog, Mpl, Mrpl19, Mrpl21, Msc, Pip, Mtrr, Naa50, Nanos3, Ndufaf2, Nemp1, Nipal2,
Nkain4, Nmrk2, Npas1, Npff, Nrip2, Nsun4, Ntf3, Ntn1, Ntsr1, Nupr1, Odf4, Optn, Or4c3, Or4q3, Or52h1, Orc3, Pafah1b3, Pappa, Paqr5, Pax5, Pax7, Pbx3, Pcca, Pcdh9, Pcdhac1,
Pcdhb16, Pcdhb3, Pdilt, Pgghg, Pigl, Pla1a, Plcxd3, Plekhg3, Plekhh1, Plin3, Pms1, Popdc1, Ppara, Ppl, Prkra, Prmt2, Ptger2, Ptpn11, Ptpru, Pttg1, Qdpr, Rab11a, Rbpj, Rbpjl, Rcan3,
Recql5, Ret, Rida, Rigi, Ripk3, Rit2, Rnf152, Rnf170, Rpl12, Rragb, Rtn4ip1, S100a9, Sardh, Sdc2, Sec24a, Sele, Sgpp2, Shd, Slain2, Slc10a4, Slc13a1, Slc17a8, Slc18a2, Slc18a3, Slc22a15,
Slc25a13, Slc30a9, Slc37a2, Slc46a2, Slc4a9, Slc5a7, Slc6a3, Slc6a4, Slc7a13, Slfnl1, Sncg, Sntb2, Sord, Spem1, Spopl, Spsb2, Sv2c, Tacr3, Teddm1a, Th, Thbs1, Timcc, Tmem154, Tmem53, Tnfsf14,
Tnn, Tph2, Trim7, Ttc23l, Ttf2, Ttyh2, Ufsp2, Upf2, Upk3a, Usp8, Vash2, Vav1, Vegfb, Vma12, Vmo1, Wasf3, Wdr25, Wwp2, Xpnpep2, Xrcc3, Zcchc17, Zfp14, Zfp551, ZNF384, ZNF395,
ZNF804B

Down-regulated or lower (300):
Gpr149 Cnot8 Socs6 Or51a7 Trip6 Eif2ak1 Hrh2 Dnai3 Hc Nadk Pkp3 Usp2 Adamts20 Tpm3 Bahcc1 Axin2 Ly96 Nol4 Mybpc1 Zdhhc18 Gm2a Pard6b Rtn4rl1 Usp28 KIAA0247
Cryl1 UGT2B10 Gabrg3 Gstm5 Mctp1 Mier2 Dars2 Glipr2 Inhbe Nr3c1 Hoxb3 Per1 Mgat4a Pnmt Ctdsp1 Cox7a1 Sh3tc1 Clec4a2 Armc10 Ror2 Dzip1l Tex28 Disp3 Pus3 Ar
Acap2 Unc5c Hand1 Ndp Polq Ctcf Btbd9 Uhrf2 Cdx2 Kcnip2 Spib Pnrc2 Frzb Nr2c2ap Mafb Txlnb Hivep3 Hlf Nuak1 Capg Mmd Irf5 Scnn1a Pfkfb4 Polr2g
Adamts15 Ccdc121 Lysmd4 Rnf138 Arid5a C6ORF15 Lpp Arpp21 Krt24 Ca5b Gdpd5 Atp10a Mpeg1 Ets2 Ctsg Nppc Bsx Trim11 Taf12 Tekt3 Bcl2l11 Rbfox1 G2e3 Efhc1 Kcnv1
Cfap52 Cdk19 Cenpi Islr2 Klf9 Arl5b Gmeb2 Zic1 Dgkg Exoc3l2 P2ry1 Mphosph10 Vegfc Itpa ZNF565 Rfx2 Dsg2 Prpf3 CYP21A2 Tnrc18 Noc2l Slc46a1 Fgf8 Il1rap Syt10
Cdc42se1 Trat1 Pik3r1 Tcp11x2 Gmeb1 Ndst1 Ctsz Bcl9l Rnf167 Ccng1 Rnf20 Tab2 Lhx2 Mstn Mov10 Lhx6 Tnik Plcb2 Asxl3 Ythdc1 Eef2kmt Dusp18 Tsen34 Ccdc60 C4ORF47
Pcdhga5 Ptprr Adam12 Shank3 Iyd Fgf17 C16ORF95 Pcdhga1 Gzma Fam81a Rab3d Smyd5 Tmem198 Kdm6a Jpt2 Sec24d Ncf2 Bag4 Egfl7 Adamdec1 Rem2 Sltm Grpr Pdlim5 C19ORF67
Map3k5 Dhx33 Dbx2 Sphk2 Mcm6 Tbx4 Dusp23 Rap2b Ca13 Rprm Vil1 Ptk2b Pdia3 Larp1 Sp3 Tac2 S100a13 Ubxn6 Spata24 Fras1 Csrnp2 Traip Pcdhga11 Ciz1 Trp73
Tnfaip8l3 Serpinb9 Plscr4 Pcdhga4 Ptpn4 Sp110 Gtf2a1 Chrm4 Helz Sp7 Camk2a Golga7b P2ry6 Usp3 Slco2b1 Cd68 Slc16a7 Slc17a7 Rgs4 Xrcc1 Hpgds Hnrnpf Gprc5a Zfyve21 Ska1
Drc5 Dyrk1b F11r Ift27 L3mbtl3 Ptch1 Mlec Strc Abhd2 Tctn2 Ccdc86 Ap1s2 Cd300lb Pde7b Hnf4a Pcdhga9 Psmd8 Nras Sack1e Hrh1 Cox18 Ppdpf Mixl1 Mzf1 Ddx3y
Kcnmb1 Synpo2l Sema3a Gldc Iqcf5 Adora1 Plbd1 Pask Foxc1 Cd37 Alkbh8 Klk10 Sec63 Irf4 Hoxa3 Ppp3ca Mlf1 Dsc2 Gpa33 ZNF292 Tspan5 Ucma Mcm4 Ski Acap3
Ppp1r35 Trps1 Aqp2 Glod5 Catsper1 Tgfb1i1 Fyco1 C17ORF50 Tmem215 C9ORF131 Rag1 Reln Apex2 Msh4 Mpig6b Pglyrp3 Tiam1 Foxl1 Prkd3 Fndc3b Fkbp5 Fabp4 Psors1c2 Sidt1 Tns4

Set: m2 basal plate
